Transcription factor: HES2 (hes family bHLH transcription factor 2)
Species: Homo sapiens
Database: ChEA3 tissue library, skin
Content: genes co-expressed with the factor in samples of this tissue

Co-expressed genes (300):
CES2, SFN, KRT6A, GNA15, S100A14, PRRG2, LAD1, LIMK2, KRT17, RHOD, S100A16, LLGL2, EPS8L2, FGF11, IRF6, STARD10, TMBIM1, HSPB1, MICALL1, CYB5R1, TMEM40, CBLC, C6orf132, TMEM139, C1orf116,
SACK1H, FXYD3, IRX4, CRYBG2, PRSS8, UPK3BL1, RAET1L, SPINT1, FBXO2, MISP, JUP, CLTB, CNKSR1, SOWAHB, TGM1, GJB3, IL20RB, ZNF185, ESRP2, KLK5, KRT75, SOX15, INPP5D, GPR87, IL18,
ZNF385A, EFNB1, SEMA3F, ST14, TUBA4A, B3GNT3, PRKCZ, GM2A, ELMO3, SDC1, PKP3, TACSTD2, STAP2, HOXC13, MDFI, KRT6B, OSBP2, LMTK3, BCAM, DSCAM, SPRR1B, KRT5, ADGRF4, PPP1R13L, DUSP7,
IVL, SEC14L2, SYNGR2, SLC38A5, MALL, TBC1D2, A2ML1, PTK6, IGFL1, DSG3, ADIPOR1, SLC20A2, GREP1, KLC3, DAPP1, C1orf74, WNT10A, SH3BP1, LEMD1, ANXA8, CSTB, SPINT2, UGT1A6, SSH3, ANXA3,
MROH6, PWWP2B, PLCD1, GJB5, ARTN, TMEM102, CDH3, KDF1, TRIM16, KRT16P6, KLK10, B4GALNT3, SP6, CITED4, PITPNM3, PLCH2, LSR, ENTPD2, TMEM61, ITPKC, SDCBP2, ADGRG1, SPRR2D, ARRDC1, MSLN,
CRB3, KRT17P1, GIPC1, CAPN1, TJP2, EPGN, TMEM45B, CLIC3, F2RL1, S100A10, EPS8L1, ARHGEF16, TGFA, S1PR5, EVPLL, DDR1, RTKN, MAPKAPK3, SERPINB7, NOTCH1, SERINC2, INAVA, ALS2CL, WNT7A, UPK3B,
RBCK1, PNLIPRP3, BAIAP2L1, PDLIM1, XDH, GRB7, FLRT3, STXBP2, CDKN2B, EFNA1, MINK1, PHLDA3, CHMP4C, CDS1, TSPAN1, HEBP2, CPTP, RHOV, TMEM79, MPZL2, UPK1B, CLDN1, COL17A1, DNAJB2, PHLDB3,
MAPK13, DUOXA1, AJUBA, ADAM15, DTX2, PACSIN3, KCNG1, GSTP1, RHCG, CYSRT1, KRT14, CD164L2, PKP1, NTF4, EPN3, MKNK2, LIPG, CXCL16, PLEKHG6, ANXA8L1, C19orf33, BNC1, ARHGEF4, TMEM265, ABCG1,
TOLLIP, RBBP8NL, NHSL3, TMEM63B, KLK8, TPD52L1, RAB25, ARHGEF37, REEP4, LRP11, BCL2L1, SYTL1, PROSER2, NIPAL4, IL1A, ARL4D, NCF2, RP11-1223D19.6, ALDH4A1, KRT16P3, PRB2, KRT16, C22orf23, CARD10, UBAP1,
ATP12A, RASSF7, LURAP1L, THSD1, AMN, BAIAP2, MYO5B, TRIM29, VWA5A, CDH1, RP11-1223D19.5, OVOL2, KLHDC7B, DVL1, RHBDL2, ITGB4, PORCN, PAK6, SOWAHC, LRRC8E, SCNN1B, GJB4, TGM4, PI4K2A, WWC1,
CDCP1, LCN2, PRDX5, KHNYN, CTDSPL, PGLYRP4, ZNF524, VPS37B, CWH43, FUT3, TSTD1, LGALS9C, SERPINB5, GRHL3, TINCR, MRGPRX1, IL1RN, ZBED2, ARPC5L, RPS6KA1, PPL, ARHGAP27, TNK1, AC003682.17, SULF2,
BICD2, LGALS9B, SPNS2, TRIB3, OCIAD2, KRT80, PLCD3, SLC22A14, SPRR2E, SLC2A9, TRAF3IP2, MSLNL, F11R, KLK11, PDLIM4, SLC44A2, SRMS, KCTD11, C6orf15, PRICKLE3, MBD1, ST6GALNAC2, COL4A6, TNIP1, LPAR3
